# autosomal recessive intellectual developmental disorder 54

Organism: Homo sapiens
Source: Alliance of Genome Resources disease annotations
Evidence codes: IAGP association of genotype and phenotype

An autosomal recessive intellectual developmental disorder that has material basis in homozygous mutation in the TNIK gene on chromosome 3q26.

Associated genes (1):
- TNIK (TRAF2 and NCK interacting kinase): implicated, IAGP

Identifier: DOID:0081216
Synonyms: intellectual developmental disorder 54; INTELLECTUAL DISABILITY, AUTOSOMAL RECESSIVE 54; Mental Retardation, Autosomal Recessive 54; MRT54; TNIK-RELATED CONDITION; TNK1-RELATED CONDITION
Parent terms: is a autosomal recessive intellectual developmental disorder
